Organism: Schizosaccharomyces pombe
Source: PomBase single-locus phenotype annotations

Genes whose perturbation gives this phenotype (3):
- alp14 (microtubule polymerase alp14): alp14delta (deletion, microscopy) PMID:23770679
- dis1 (TOG/XMAP215 microtubule plus end tracking polymerase Dis1): dis1delta (deletion, microscopy) PMID:23770679
- klp2 (kinesin-14 family minus-end directed microtubule motor Klp2): klp2delta (deletion, microscopy) PMID:23770679

Phenotype: abnormal meiotic centromere clustering during meiotic prophase I
A cellular process phenotype in which centromere clustering takes place during meiotic prophase I, and remains incomplete. Normally, centromeres and SPBs associate during prometaphase I, but not earlier.
Identifier: FYPO:0007108
Synonyms: abnormal centromere clustering during meiotic prophase I; abnormal meiotic centromere clustering during prophase I
Parent terms: is a abnormal meiotic centromere clustering
